Organism: Homo sapiens
Source: miEAA, miRTarBase mature

microRNAs (80):
hsa-miR-4638-5p, hsa-miR-2276-3p, hsa-miR-4695-3p, hsa-miR-452-5p, hsa-miR-6722-3p, hsa-miR-1909-3p, hsa-miR-6892-3p, hsa-miR-335-5p, hsa-miR-485-5p, hsa-miR-4478, hsa-miR-4699-3p, hsa-miR-6787-3p, hsa-miR-339-3p, hsa-miR-4430, hsa-miR-665, hsa-miR-6716-5p, hsa-miR-765, hsa-miR-4676-3p, hsa-miR-4649-3p, hsa-miR-195-5p, hsa-miR-93-3p, hsa-miR-4763-3p, hsa-miR-668-5p, hsa-miR-6499-3p, hsa-miR-6741-3p,
hsa-miR-4733-5p, hsa-miR-143-5p, hsa-miR-15a-5p, hsa-miR-5685, hsa-miR-892c-3p, hsa-miR-24-3p, hsa-miR-6838-5p, hsa-miR-940, hsa-miR-1827, hsa-miR-6884-5p, hsa-miR-1915-3p, hsa-miR-4722-5p, hsa-miR-424-5p, hsa-miR-5092, hsa-miR-7160-5p, hsa-miR-6840-3p, hsa-miR-4291, hsa-miR-214-3p, hsa-miR-5698, hsa-miR-1207-5p, hsa-miR-1307-3p, hsa-miR-4284, hsa-miR-4690-3p, hsa-miR-4485-5p, hsa-miR-15b-5p,
hsa-miR-6764-5p, hsa-miR-3619-5p, hsa-miR-504-3p, hsa-miR-4768-3p, hsa-miR-135a-5p, hsa-miR-6818-3p, hsa-miR-6893-5p, hsa-miR-497-5p, hsa-miR-4436b-5p, hsa-miR-4726-3p, hsa-miR-642a-5p, hsa-miR-3652, hsa-miR-3929, hsa-miR-16-5p, hsa-miR-2276-5p, hsa-miR-6165, hsa-miR-6783-5p, hsa-miR-1304-3p, hsa-miR-3655, hsa-miR-3135b, hsa-miR-6081, hsa-miR-922, hsa-miR-761, hsa-miR-4279, hsa-miR-135b-5p,
hsa-miR-4772-3p, hsa-miR-4693-5p, hsa-miR-6808-5p, hsa-miR-4469, hsa-miR-6880-3p

microRNA set: HEYL
